# 3C syndrome ORPHA:7

Organism: Homo sapiens
Source: Enrichr library Orphanet Augmented 2021
Set type: genes associated with a disease
Resource: http://www.orphadata.org/

Genes (102):
- ADCK5 (aarF domain containing kinase 5)
- AIP (AHR interacting HSP90 co-chaperone)
- APRT (adenine phosphoribosyltransferase)
- ARAF (A-Raf proto-oncogene, serine/threonine kinase)
- AUP1 (AUP1 lipid droplet regulating VLDL assembly factor)
- B3GAT3 (beta-1,3-glucuronyltransferase 3)
- BRMS1 (BRMS1 transcriptional repressor and anoikis regulator)
- CCDC22 (CCC complex scaffolding subunit CCDC22)
- CHMP6 (charged multivesicular body protein 6)
- COPE (coat protein complex I subunit epsilon)
- CSK (C-terminal Src kinase)
- CTU2 (cytosolic thiouridylase subunit 2)
- CXXC1 (CXXC finger protein 1)
- CYB561D2 (cytochrome b561 family member D2)
- DCAF15 (DDB1 and CUL4 associated factor 15)
- DDX49 (DEAD-box helicase 49)
- DGCR6L (DiGeorge syndrome critical region gene 6 like)
- DUS3L (dihydrouridine synthase 3 like)
- E4F1 (E4F transcription factor 1)
- ECSIT (ECSIT signaling integrator)
- EEFSEC (eukaryotic elongation factor, selenocysteine-tRNA specific)
- EIF3G (eukaryotic translation initiation factor 3 subunit G)
- EXOSC5 (exosome component 5)
- FAAP100 (FA core complex associated protein 100)
- FAM174C (family with sequence similarity 174 member C)
- FBXL6 (F-box and leucine rich repeat protein 6)
- FBXW5 (F-box and WD repeat domain containing 5)
- FPGS (folylpolyglutamate synthase)
- GALK1 (galactokinase 1)
- GPATCH3 (G-patch domain containing 3)
- HPS6 (HPS6 biogenesis of lysosomal organelles complex 2 subunit 3)
- IDH3G (isocitrate dehydrogenase (NAD(+)) 3 non-catalytic subunit gamma)
- IKBKG (inhibitor of nuclear factor kappa B kinase regulatory subunit gamma)
- INTS5 (integrator complex subunit 5)
- JOSD2 (Josephin domain containing 2)
- LMF2 (lipase maturation factor 2)
- LYPLA2 (lysophospholipase 2)
- MAF1 (MAF1 negative regulator of RNA polymerase III)
- MCRS1 (microspherule protein 1)
- MIIP (migration and invasion inhibitory protein)
- MPG (N-methylpurine DNA glycosylase)
- MRPL28 (mitochondrial ribosomal protein L28)
- MRPL38 (mitochondrial ribosomal protein L38)
- MRPL54 (mitochondrial ribosomal protein L54)
- NDOR1 (NADPH dependent diflavin oxidoreductase 1)
- NOC4L (nucleolar complex associated 4 homolog)
- NT5C (5', 3'-nucleotidase, cytosolic)
- OGFOD2 (2-oxoglutarate and iron dependent oxygenase domain containing 2)
- OXLD1 (oxidoreductase like domain containing 1)
- PAXX (PAXX non-homologous end joining factor)
- PEX16 (peroxisomal biogenesis factor 16)
- PGLS (6-phosphogluconolactonase)
- PPP1CA (protein phosphatase 1 catalytic subunit alpha)
- PPP4C (protein phosphatase 4 catalytic subunit)
- PQBP1 (polyglutamine binding protein 1)
- RABGGTA (Rab geranylgeranyltransferase subunit alpha)
- RBM42 (RNA binding motif protein 42)
- RFXANK (regulatory factor X associated ankyrin containing protein)
- RHOT2 (ras homolog family member T2)
- RPUSD1 (RNA pseudouridine synthase domain containing 1)
- SCO2 (synthesis of cytochrome C oxidase 2)
- SDF2L1 (stromal cell derived factor 2 like 1)
- SELENOO (selenoprotein O)
- SGF29 (SAGA complex associated factor 29)
- SHARPIN (SHANK associated RH domain interactor)
- SHKBP1 (SH3KBP1 binding protein 1)
- SIRT6 (sirtuin 6)
- SLC75A1 (solute carrier family 75 member 1)
- SNAPC2 (small nuclear RNA activating complex polypeptide 2)
- SNX17 (sorting nexin 17)
- SSNA1 (SS nuclear autoantigen 1)
- STARD3 (StAR related lipid transfer domain containing 3)
- STK11IP (serine/threonine kinase 11 interacting protein)
- STX10 (syntaxin 10)
- TBL3 (transducin beta like 3)
- TELO2 (telomere maintenance 2)
- THAP7 (THAP domain containing 7)
- THOC6 (THO complex subunit 6)
- TOR2A (torsin family 2 member A)
- TP53I13 (tumor protein p53 inducible protein 13)
- TRABD (TraB domain containing)
- TRAF2 (TNF receptor associated factor 2)
- TRAPPC6A (trafficking protein particle complex subunit 6A)
- TRMT1 (tRNA methyltransferase 1)
- TRMT2A (tRNA methyltransferase 2A)
- TSSC4 (tumor suppressing subtransferable candidate 4)
- TWF2 (twinfilin actin binding protein 2)
- UBL7 (ubiquitin like 7)
- VPS16 (VPS16 core subunit of CORVET and HOPS complexes)
- WASHC5 (WASH complex subunit 5)
- WDR18 (WD repeat domain 18)
- WDR24 (WD repeat domain 24)
- YDJC (YdjC chitooligosaccharide deacetylase homolog)
- YJU2 (YJU2 splicing factor homolog)
- ZBTB17 (zinc finger and BTB domain containing 17)
- ZC3H3 (zinc finger CCCH-type containing 3)
- ZDHHC12 (zDHHC palmitoyltransferase 12)
- ZFPL1 (zinc finger protein like 1)
- ZGPAT (zinc finger CCCH-type and G-patch domain containing)
- ZNF408 (zinc finger protein 408)
- ZNF524 (zinc finger protein 524)
- ZNF581 (zinc finger protein 581)
